Phenotype: fused kidneys
Species: Mus musculus
Database: Mouse Genome Informatics, Mammalian Phenotype annotations of single-gene genotypes
Description: a defect in which there is a single malformed organ resulting from partial or complete fusion of the two renal anlage
Identifier: MP:0003605
Synonyms: fusion of kidneys; kidney fusion
Parent terms: is a abnormal kidney morphology

Genes whose perturbation gives this phenotype (4):
- Cyp26a1 (cytochrome P450, family 26, subfamily a, polypeptide 1): Cyp26a1<tm1.1Hmd>/Cyp26a1<tm1.1Hmd> PMID:11157777
- Dact1 (dishevelled-binding antagonist of beta-catenin 1): Dact1<tm1.1Bnrc>/Dact1<tm1.1Bnrc> PMID:19701191; Dact1<tm1Yegc>/Dact1<tm1Yegc> PMID:20145239
- Foxd1 (forkhead box D1): Foxd1<tm1Lai>/Foxd1<tm1Lai> PMID:8666231
- Spry1 (sprouty RTK signaling antagonist 1): Spry1<tm1.1Jdli>/Spry1<tm1.1Jdli> PMID:15691764
